GeDiPNet 2023
Organism: Homo sapiens
Source: Enrichr
Each entry lists genes associated with a disease.

FERMT2, EPDR1, CHAT, PLEKHA7, COL11A1, LRP5, PRSS56, GLIS3 (Angle Closure Glaucoma)
RAB3A, RTBDN, GDNF, BCL7C, ZNF668, EPHB2 (Papillary Ependymoma)
COL1A2, BPTF, COL1A1, RELN, PSMD12, ZNF383, GDF6 (Otosclerosis)
DLC1, ALDH1A2, MTHFR, SOD1, SOD2 (Myelocele)
GLE1, PRDX3, VIM, IGHMBP2, PNPLA6, SOD1 (Anterior Horn Cell Disease)
CXCL9, CLEC11A, APOE, SPP1, TNFRSF11B (External Carotid Artery Stenosis)
CAT, MMP2, LAMC1, MMP9, SOD1, SOD2 (Aortic Diseases)
VKORC1, MMP2, MMP9, ATP7A, FBN1 (Aortic Rupture)
NOTCH1, GATA5, TBX5, SMAD6, NKX2-5 (Aortic Valve Disease)
FA2H, RNF168, BNC2, AVPR2, AQP2 (Nocturnal Enuresis)
CHRND, CHRNA1, RYR1, CHRNG, RAPSN, NEB (Lethal Multiple Pterygium Syndrome)
GJB1, CEP126, INF2, GAN, CPLANE1, DYSF, FLNC, MATR3 (Distal Upper Limb Amyotrophy)
FA2H, DNAJC3, LMNB1, ALDH18A1, PNPLA6, CYP7B1, CCT5 (Atrophy Of The Spinal Cord)
IL1A, IL1B, MT-TL1, MT-ATP8, RRM2B, MT-TY (Kearns Sayre Syndrome)
NRAS, CASP10, FAS, KRAS, FASLG (Autoimmune Leukoproliferative Disorder)
ITGA2B, CD109, ITGB3, ITGA2, GP1BB, GP1BA (Fetal And Neonatal Alloimmune Thrombocytopenia)
GFM1, PDHA1, CPT2, MT-ATP6, NUP62, ADAR (Basal Ganglia Cysts)
PIK3CA, NAA10, GNAQ, MTOR, IL17RC (Capillary Malformation)
HSD3B7, ABCD3, AKR1D1, AMACR, ACOX2, CYP7B1, CYP7A1 (Congenital Bile Acid Synthesis Defect)
MECP2, USP8, IRAK1BP1, AIP, PHIP (Behavioral Abnormality)
CLCN7, TNFSF11, TCIRG1, KIF1B, SNX10 (Opsoclonus)
CTNND2, YEATS2, CNTN2, ADRA2B, SAMD12, MARCHF6 (Benign Myoclonic Epilepsy)
CYP17A1, POR, CYP21A2, HSD3B2, STAR, CYP11B1 (Adrenogenital Syndrome)
KCNC1, GOSR2, PRICKLE2, POLG, CERS1, KCTD7, LMNB2 (Progressive Myoclonic Epilepsy)
POLA1, STPG4, FOXF1, PIGL, TTC7A (Congenital Atresia Of Pulmonary Valve)
EYA1, SIX5, RPL10, PUF60, SIX1 (Branchioma)
EYA1, SIX5, SIX1, TFAP2A-AS1, TFAP2A (Branchiooculofacial Syndrome)
CALCB, NALF1, PDE7B, ARHGAP15, COLQ (Diverticulitis)
FOXG1, SUFU, TICRR, KIF7, GLI3 (Acrocallosal Syndrome)
CYBC1, CD86, SLC14A2, GRAMD1B, PVT1, LPP (B-Cell Neoplasm)
MLH1, APC, MSH6, MSH2, FBXO11, PMS2 (Turcot Syndrome)
FYB1, SRC, ANKRD26, MYH9, WAS, CYCS, ETV6 (Thrombocytopenia)
NIN, ATRX, PTPN11, TBC1D24, FBN1, LONP1, PAPSS2 (Lumbar Scoliosis)
HOXA11, MECOM, MAP2K1, MPL, PTPN11, BRAF (Amegakaryocytic Thrombocytopenia)
SLC35C1, IFNG, TAP2, TAP1, PLCG2, PLEC, SDCCAG8, TAPBP (Bronchiolitis)
GJC2, NTRK2, RPGRIP1, NPHP4, PLP1, PNPO, GFER, MKS1 (Rotary Nystagmus)
HPLH1, UNC13D, STXBP2, PRF1, LIFR, HAVCR2, STX11 (Hemophagocytic Lymphohistiocytosis)
BMPR2, SELENON, DAXX, ATRX, SDHD, TTN, MYH7 (Ventricular Failure)
FOXR2, SUZ12, EED, CDKN2A, NF1 (Perineurioma)
KIF11, PEX1, SCAPER, PRPH2, USH2A (Obsolete Peripheral Retinopathy)
